# normal nuclear envelope morphology during mitosis

Organism: Schizosaccharomyces pombe
Source: PomBase single-locus phenotype annotations

A physical cellular phenotype observed in the vegetative growth phase of the life cycle in which the size, shape, or structure of all or part of the nuclear envelope is normal (i.e. indistinguishable from wild type) during mitosis.

Genes whose perturbation gives this phenotype (1):
- yop1 (ER membrane protein DP1/Yop1): yop1delta (deletion, microscopy) PMID:25103238

Identifier: FYPO:0003780
Synonyms: normal nuclear envelope morphology during mitosis during vegetative growth; normal nuclear envelope morphology during mitotic nuclear division
Parent terms: is a normal nuclear envelope morphology
